Organism: Mus musculus
Source: Rat Genome Database disease ontology annotations
Evidence codes: IAGP association of genotype and phenotype; ISO sequence orthology

Genes annotated directly (2):
- Sash1 (SAM and SH3 domain containing 1): ISO from ClinVar PMID:25741868
- Scn8a (sodium channel, voltage-gated, type VIII, alpha): IAGP from MouseDO; ISO from OMIM; ISO from ClinVar PMID:12374766

Disease: developmental and epileptic encephalopathy 13
A developmental and epileptic encephalopathy characterized by onset of intractable seizures in the first year of life with impaired development or developmental regression after seizure onset that has material basis in heterozygous mutation in the SCN8A gene on chromosome 12q13.
Identifier: DOID:0080445
Synonyms: DEE13; early infantile epileptic encephalopathy 13; EIEE13
Parent terms: is a early infantile epileptic encephalopathy; is a autosomal dominant disease; is a developmental and epileptic encephalopathy
